locomotor rhythm
Bos taurus, Gene Ontology annotations

The rhythm of the locomotor activity of an organism during its 24 hour activity cycle.

Identifier: GO:0045475
Parent terms: is a locomotory behavior; is a circadian behavior
Aspect: biological process
Evidence codes: IEA electronic annotation; ISA sequence alignment; ISS sequence or structural similarity

Genes annotated directly (7):
- ID2 (inhibitor of DNA binding 2): involved in, ISS; IEA
- NCOA2 (nuclear receptor coactivator 2): involved in, IEA
- PLN (phospholamban): involved in, ISS; IEA
- CIART (circadian associated repressor of transcription): involved in, IEA
- USP2 (ubiquitin specific peptidase 2): involved in, ISS
- KCNMA1 (potassium calcium-activated channel subfamily M alpha 1): involved in, ISA PMID:8973172
- EGR1 (early growth response 1): involved in, ISS
